Cell type: Cancer-associated fibroblast, Intestine, Colon Cancer
Species: Homo sapiens
Database: CellMarker 2.0
Papers: M2 Macrophage-Derived Exosomes Promote Cell Migration and Invasion in Colon Cancer. Cancer research 2019 (PMID 30401711)
Tissue: Intestine
Condition: Colon Cancer

Marker genes (2):
- FAP (fibroblast activation protein alpha): experiment (PMID 30401711)
- SMARCA4 (SWI/SNF related BAF chromatin remodeling complex subunit ATPase 4): reported as BRG1; experiment (PMID 30401711)
